Philadelphia-negative chronic myeloid leukemia
Homo sapiens, Enrichr library Rare Diseases AutoRIF Gene Lists

Set type: genes associated with a disease
Resource: https://amp.pharm.mssm.edu/geneshot/

Genes (61):
ABL1, AMT, ANG, APOB, ARC, ARHGEF1, BAD, BCL2L1, BCR, BID, CALB2, CALR, CCL2, CD33, CD34, CD38, CRP, EGFR, ELN, ETV6, FGFR1, FIP1L1, HLA-C, HOXA11, HOXA9,
IKZF1, IL6, INS, JAK1, JAK2, KIT, KRAS, MDM2, MPL, MSC, NPM1, NRAS, NUP98, PDGFB, PDGFRA, PDGFRB, PTPN11, PTPN6, PTPRG, RAPGEF1, RET, RUNX1, RUNX1T1, RXRA, SCT,
SELL, SOCS1, SOCS3, SOCS4, STRADA, THY1, TNF, TPO, WT1, XIAP, ZNF577
